Organism: Mus musculus
Source: miEAA, GO Annotations mature

microRNAs (1):
mmu-miR-122-5p

microRNA set: negative regulation of connective tissue replacement (GO:1905204)
